Organism: Homo sapiens
Source: Harmonizome dataset GO Biological Process Annotations 2015
Set type: biological process

Genes (18):
- CFLAR (CASP8 and FADD like apoptosis regulator)
- MAP3K7 (mitogen-activated protein kinase kinase kinase 7)
- YBX3 (Y-box binding protein 3)
- SLC25A4 (solute carrier family 25 member 4)
- TSPO (translocator protein)
- OLFM4 (olfactomedin 4)
- MT3 (metallothionein 3)
- FADD (Fas associated via death domain)
- CASP8 (caspase 8)
- RBCK1 (RANBP2-type and C3HC4-type zinc finger containing 1)
- UCN (urocortin)
- BIRC3 (baculoviral IAP repeat containing 3)
- RIPK3 (receptor interacting serine/threonine kinase 3)
- BIRC2 (baculoviral IAP repeat containing 2)
- RIPK1 (receptor interacting serine/threonine kinase 1)
- HEBP2 (heme binding protein 2)
- PPIF (peptidylprolyl isomerase F)
- ARHGEF2 (Rho/Rac guanine nucleotide exchange factor 2)

Gene list: regulation of necrotic cell death
Any process that modulates the rate, frequency or extent of necrotic cell death. Necrotic cell death is a cell death process that is morphologically characterized by a gain in cell volume (oncosis), swelling of organelles, plasma membrane rupture and subsequent loss of intracellular contents. (Gene Ontology, GO_0010939)
Link: http://amigo.geneontology.org/amigo/term/GO:0010939
